GO term: ERBB signaling pathway
Species: Macaca mulatta
Database: Gene Ontology annotations
Description: The series of molecular signals initiated by binding of a ligand to a member of the ERBB family of receptor tyrosine kinases on the surface of a cell, and ending with the regulation of a downstream cellular process, e.g. transcription.
Identifier: GO:0038127
Synonyms: EGF receptor family signaling pathway; ErbB signaling; ERBB signalling pathway
Parent terms: is a cell surface receptor protein tyrosine kinase signaling pathway
Child terms with annotated genes: epidermal growth factor receptor signaling pathway (44); ERBB2 signaling pathway (18); ERBB3 signaling pathway (8); ERBB4 signaling pathway (8)
Aspect: biological process
Evidence codes: IBA biological aspect of ancestor; IEA electronic annotation

Genes annotated directly (1):
- PTPN11 (protein tyrosine phosphatase non-receptor type 11): involved in, IEA; IBA

Genes annotated directly: involved in, IEA (10):
- ERBB2 (erb-b2 receptor tyrosine kinase 2)
- MVP (major vault protein)
- MAPK1 (mitogen-activated protein kinase 1)
- ERBB4 (erb-b2 receptor tyrosine kinase 4)
- MAP2K4 (mitogen-activated protein kinase kinase 4)
- NRG1 (neuregulin 1)
- ERBB3 (erb-b2 receptor tyrosine kinase 3)
- RAF1 (Raf-1 proto-oncogene, serine/threonine kinase)
- MAP2K1 (mitogen-activated protein kinase kinase 1)
- GABPA (GA binding protein transcription factor subunit alpha)

Further genes annotated to more specific terms (45):
SOS1 DGKQ NPR2 PLCG1 EREG IQGAP1 TGFA ADRA2C GRB2 HDAC6 PTK2 NRG3 PIGR ADRA2A ABL2 SRC ADRA2B SOX9 AKT1 CPNE3 PDPK1 EFEMP1 CTNNB1 AREG PLCE1
EGF HBEGF MAPK3 BRAF PRICKLE1 PTPRR PTK2B ADAM17 BTC BCAR3 NRG2 ABL1 VIL1 EPGN SACK1A SOCS5 EGFR SHC1 MYOC GAREM1
